Arthritis, Psoriatic
Homo sapiens, Enrichr library DisGeNET

Set type: genes associated with a disease
Resource: https://www.disgenet.org

Genes (200):
CCL22, MMP14, TEK, FCGR2A, CD248, MMP15, SELL, IL23A, TNFRSF10A, RPS6KB1, PIK3CA, MTOR, PTGS1, HLA-A, CPB2, CCRL2, WNK1, PCCA, GJB2, ACAD8, CCR2, PSORS1C1, C1orf141, MBL3P, MMP3,
S100A8, ABCC8, PDLIM5, KIF5A, IL17RA, PLA2G4A, SERPINA1, PDLIM4, RBM45, PLCL2, ESR1, TRAF3IP2, MTHFR, GEM, FBXL19, S100A12, HLA-DRB1, TNF, IL25, ERN1, CCHCR1, HLA-B, IL4R, AGT, TP53,
MMP2, INSL6, HCP5, TRAF2, PSORS4, LCE3A, SOCS1, ANGPT2, MAGI1, IRS1, PLG, CYP1A1, PIK3CD, FLG, PTGS2, DPP4, C20orf181, PTTG1, KIR2DS1, IFIH1, RUNX3, ADAMTS9, TNFRSF9, IL7, MICB,
KLRK1, ABCB1, SERPINE1, IL10, STAT4, ING1, KIR3DL2, CNR1, DECR1, NR4A2, CCL5, TNIP1, COL1A1, CD28, CFTR, ELOVL6, IL2, NOS2, IL12A, MAP4K1, NFKB1, MTR, MT-CO1, IL23R, MEFV,
TGFB1, CARD14, PRMT1, CXCL1, RUNX2, VPS51, KLRC4-KLRK1, TIMP2, IL1A, NGF, PPARG, CYP2C19, IL15, NSFL1C, EIF2AK1, LCE3B, BMP4, CLEC11A, PHEX, ADIPOQ, MCAM, IL12RB1, IL17A, REL-DT, SYT1,
KIR3DL1, FCGR3A, PIK3CB, CD86, NFKBIA, MBL2, SLC22A5, PIK3CG, CD68, LTA, HLA-C, CD80, FGG, PPARGC1B, MICA, CRH, JAG1, CCL21, LCE3C, CD83, TRAF6, ICAM1, REL, NOD2, CRYGD,
KIR2DS2, ADAM11, PTPN22, ITGA1, IL33, TIMP1, SCLY, PCCB, RELA, VIM, PLEK, AKAP13, TRAF5, CRP, BRAF, MT-CO2, DLAT, IL13, TNFAIP3, TAL1, SDS, AREG, IFNLR1, IL1B, CCR5,
LILRB2, IL4, ABCC11, MMP1, FADS2, IL12B, RFC2, CCND1, PDLIM7, AFF3, ZNF816, ERAP1, S100A9, TRAF3IP2-AS1, PLAT, PRMT3, CXCL8, KRT7, VEGFA, PTX3, KAT5, TRBV20OR9-2, ACE, TNFRSF1A, TNFRSF1B
